# phenylalanine-tRNA ligase activity

Organism: Xenopus tropicalis
Source: Gene Ontology annotations
Aspect: molecular function
Evidence codes: IBA biological aspect of ancestor; IEA electronic annotation

Catalysis of the reaction: ATP + L-phenylalanine + tRNA(Phe) = AMP + diphosphate + L-phenylalanyl-tRNA(Phe).

Genes annotated directly (5):
- fars2 (phenylalanyl-tRNA synthetase 2, mitochondrial): enables, IEA; IBA
- farsa (phenylalanyl-tRNA synthetase subunit alpha): enables, IEA; IBA
- farsb (phenylalanyl-tRNA synthetase subunit beta): enables, IEA | contributes to, IBA
- fdxacb1 (ferredoxin-fold anticodon binding domain containing 1): enables, IEA
- lrrc47 (leucine rich repeat containing 47): enables, IEA

Identifier: GO:0004826
Synonyms: phenylalanyl-tRNA synthetase activity
Parent terms: is a aminoacyl-tRNA ligase activity
